GO term: methylammonium transport
Species: Mus musculus
Database: Gene Ontology annotations
Description: The directed movement of methylammonium into, out of or within a cell, or between cells, by means of some agent such as a transporter or pore.
Identifier: GO:0015843
Parent terms: is a amine transport; is a one-carbon compound transport
Child terms with annotated genes: methylammonium transmembrane transport (2)
Aspect: biological process
Evidence codes: ISO sequence orthology; ISS sequence or structural similarity

Genes annotated directly (1):
- Aqp8 (aquaporin 8): involved in, ISS; ISO

Further genes annotated to more specific terms (1):
- Rhag (Rh associated glycoprotein)
